GO term: fatty acid transmembrane transport
Species: Saccharomyces cerevisiae S288C
Database: Gene Ontology annotations
Description: The process in which a fatty acid is transported across a membrane.
Identifier: GO:1902001
Parent terms: is a fatty acid transport; is a carboxylic acid transmembrane transport
Child terms with annotated genes: carnitine shuttle (3); long-chain fatty acid import into peroxisome (3)
Aspect: biological process
Evidence codes: IDA direct assay

Genes annotated directly (1):
- PXA2 (ATP-binding cassette long-chain fatty acid transporter PXA2): involved in, IDA PMID:9395310

Further genes annotated to more specific terms (5):
- FAA2 (medium-chain fatty acid-CoA ligase FAA2)
- YAT2 (carnitine O-acetyltransferase YAT2)
- CAT2 (carnitine O-acetyltransferase CAT2)
- PXA1 (ATP-binding cassette long-chain fatty acid transporter PXA1)
- YAT1 (carnitine O-acetyltransferase YAT1)
